Organism: Homo sapiens
Source: Harmonizome dataset GeneRIF Biological Term Annotations
Set type: biological term
Association: gene-biological term associations from literature-supported statements describing functions of genes
Measurement: association by literature curation

Genes (34):
- ADH1B (alcohol dehydrogenase 1B (class I), beta polypeptide)
- ADIPOQ (adiponectin, C1Q and collagen domain containing)
- ADIPOR1 (adiponectin receptor 1)
- ADORA2A (adenosine A2a receptor)
- ADRA2C (adrenoceptor alpha 2C)
- ADRB1 (adrenoceptor beta 1)
- ADRB2 (adrenoceptor beta 2)
- AGT (angiotensinogen)
- ALDH2 (aldehyde dehydrogenase 2 family member)
- ARRB1 (arrestin beta 1)
- CDK11B (cyclin dependent kinase 11B)
- CHGB (chromogranin B)
- COMT (catechol-O-methyltransferase)
- DCT (dopachrome tautomerase)
- EGFR (epidermal growth factor receptor)
- EPAS1 (endothelial PAS domain protein 1)
- GRK5 (G protein-coupled receptor kinase 5)
- HSPA9 (heat shock protein family A (Hsp70) member 9)
- LIPE (lipase E, hormone sensitive type)
- MAOA (monoamine oxidase A)
- NPY (neuropeptide Y)
- NQO2 (N-ribosyldihydronicotinamide:quinone dehydrogenase 2)
- NR3C2 (nuclear receptor subfamily 3 group C member 2)
- PACSIN3 (protein kinase C and casein kinase substrate in neurons 3)
- PNMT (phenylethanolamine N-methyltransferase)
- PRKAR2B (protein kinase cAMP-dependent type II regulatory subunit beta)
- SCT (secretin)
- SDHD (succinate dehydrogenase complex subunit D)
- SLC6A2 (solute carrier family 6 member 2)
- SLC6A3 (solute carrier family 6 member 3)
- SOD1 (superoxide dismutase 1)
- SRY (sex determining region Y)
- TF (transferrin)
- TH (tyrosine hydroxylase)

Gene set: catecholamine
4-(2-Aminoethyl)pyrocatechol [4-(2-aminoethyl)benzene-1,2-diol] and derivatives formed by substitution. (Chemical Entities of Biological Interest Ontology, CHEBI_33567)
